Organism: Homo sapiens
Source: Probes & Drugs

Targets (4):
- MAPT (microtubule associated protein tau): biochemical pActivity 4.45
- GAA (alpha glucosidase): biochemical pActivity 4.7
- PTGDR2 (prostaglandin D2 receptor 2): cellular pActivity 6.14
- SMN1 (survival of motor neuron 1, telomeric): biochemical pActivity 4.65

Compound: PD217860
